2-oxoglutarate-dependent dioxygenase activity
Sus scrofa, Gene Ontology annotations

Catalysis of the reaction: A + 2-oxoglutarate + O2 = B + succinate + CO2. This is an oxidation-reduction (redox) reaction in which hydrogen or electrons are transferred from 2-oxoglutarate and one other donor, and one atom of oxygen is incorporated into each donor.

Identifier: GO:0016706
Synonyms: 2-oxoglutarate dioxygenase activity; oxidoreductase activity, acting on paired donors, with incorporation or reduction of molecular oxygen, 2-oxoglutarate as one donor, and incorporation of one atom each of oxygen into both donors
Parent terms: is a oxidoreductase activity, acting on paired donors, with incorporation or reduction of molecular oxygen; is a dioxygenase activity
Child terms with annotated genes: gamma-butyrobetaine dioxygenase activity (1); procollagen-lysine 5-dioxygenase activity (3); peptidyl-proline dioxygenase activity (12); histone H3R2 demethylase activity (1); histone H4R3 demethylase activity (1); histone H3K4me/H3K4me2/H3K4me3 demethylase activity (5); oxidative RNA demethylase activity (8); broad specificity oxidative DNA demethylase activity (5); histone H4K20 demethylase activity (7); peptidyl-histidine dioxygenase activity (3); [protein]-asparagine 3-dioxygenase activity (1); phytanoyl-CoA dioxygenase activity (1); trimethyllysine dioxygenase activity (1); histone H3K36 demethylase activity (7); peptidyl-aspartic acid 3-dioxygenase activity (2); DNA 5-methylcytosine dioxygenase activity (3); peptidyl-lysine 5-dioxygenase activity (1); histone H3K27me2/H3K27me3 demethylase activity (5); tRNA(Phe) (7-(3-amino-3-carboxypropyl)wyosine37-C2)-hydroxylase activity (1); peptidyl-lysine 3-dioxygenase activity (1); peptidyl-arginine 3-dioxygenase activity (1); histone H3K9me/H3K9me2 demethylase activity (6); histone H3K9me2/H3K9me3 demethylase activity (8); DNA N6-methyladenine demethylase activity (1); 2-oxoglutarate-dependent tRNA 5-methylcytidine formyltransferase activity (1)
Aspect: molecular function
Evidence codes: IBA biological aspect of ancestor; IEA electronic annotation

Genes annotated directly (6):
- ALKBH4 (alkB homolog 4, lysine demethylase): enables, IBA; IEA
- ALKBH7 (alkB homolog 7): enables, IBA
- HSPBAP1 (HSPB1 associated protein 1): enables, IBA
- JMJD4 (jumonji domain containing 4): enables, IBA; IEA
- JMJD7 (jumonji domain containing 7): enables, IBA
- P4HTM (prolyl 4-hydroxylase, transmembrane): enables, IBA; IEA

Genes annotated directly: enables, IEA (29):
TET3, TET1, KDM7A, A0A287B214, PLOD1, OGFOD2, RAB4B, RIOX1, EGLN3, ALKBH5, P3H3, P4HA2, ALKBH6, RIOX2, P3H2, KDM1A, OGFOD3, BBOX1, PLOD3, P4HA1, P4HA3, OGFOD1, ALKBH2, ALKBH3, ALKBH8,
EGLN1, PLOD2, ALKBH1, FTO

Further genes annotated to more specific terms (34):
- A0A287A468
- A0A287AC28
- A0A8W4FPJ7
- ASPH (aspartate beta-hydroxylase)
- HIF1AN (hypoxia inducible factor 1 subunit alpha inhibitor)
- HR (HR lysine demethylase and nuclear receptor corepressor)
- I3L6E6
- I3LDQ8
- JMJD6 (jumonji domain containing 6, arginine demethylase and lysine hydroxylase)
- KDM2A (lysine demethylase 2A)
- KDM3A (lysine demethylase 3A)
- KDM3B (lysine demethylase 3B)
- KDM4A (lysine demethylase 4A)
- KDM4B (lysine demethylase 4B)
- KDM4C (lysine demethylase 4C)
- KDM5A (lysine demethylase 5A)
- KDM5B (lysine demethylase 5B)
- KDM5C (lysine demethylase 5C)
- KDM5D
- KDM6A (lysine demethylase 6A)
- KDM6B (lysine demethylase 6B)
- KDM8 (lysine demethylase 8)
- METTL3 (methyltransferase 3, N6-adenosine-methyltransferase complex catalytic subunit)
- METTL4 (methyltransferase 4, N6-adenosine)
- P3H1 (prolyl 3-hydroxylase 1)
- P4HB (prolyl 4-hydroxylase subunit beta)
- PHF2 (PHD finger protein 2)
- PHF8 (PHD finger protein 8)
- PHYH (phytanoyl-CoA 2-hydroxylase)
- RAD23A (RAD23 homolog A, nucleotide excision repair protein)
- RAD23B (RAD23 homolog B, nucleotide excision repair protein)
- RSBN1 (round spermatid basic protein 1)
- TMLHE (trimethyllysine hydroxylase, epsilon)
- TYW5 (tRNA-yW synthesizing protein 5)
